Gene set: Subcortical Band Heterotopia, X-Linked
Species: Homo sapiens
Database: Harmonizome dataset DisGeNET Gene-Disease Associations
Link: https://www.disgenet.org/browser/0/1/0/C1848200
Set type: disease
Association: gene-disease associations curated from genetic association studies
Measurement: genetic association by data aggregation from genome-wide association and other genetic association studies

Genes (9):
ALPP, ASRGL1, ATRNL1, CCL27, DCX, NAT10, PDLIM3, SLC17A5, SLPI
